ZNF614 (zinc finger protein 614)
Homo sapiens, ChEA3 tissue library, prostate

Content: genes co-expressed with the factor in samples of this tissue

Co-expressed genes (300):
ZNF615, TRGV9, SCGN, NSG2, TDRD1, LRTM2, ZNF649, CACNA1B, INA, TPM3P6, XKR7, SKIC3, KMT5B, PWWP3B, CTD-2224J9.8, DRD2, TPM3P9, CBR4, OR2Y1, ZNF613, AMER3, RAB39A, NAXD, ZNF577, CASD1,
MTATP6P7, N4BP2, NAALAD2, TDP2, BEND4, GPR149, GRIA2, ZNF350, SERPINA7, PPM1E, ZNF761, UNC79, RAB11A, RHOBTB3, TMSB4Y, TXNDC16, ECPAS, C5orf47, PM20D2, RP1-106C24.1, HRH3, NAPB, CHRNB2, SH3RF1, SGMS1,
LEF1, CRNKL1, ZNF585A, ITM2A, SLC4A10, CLDN8, ATP11B, HOMER2, ATP2C1, DYRK1A, MTND2P18, BKGD, MIOS, DENND4C, RAB8B, ZNF525, ZNF229, ZNF432, RP11-684B20.1, MTND4P27, ATP8A1, PALS2, ZDHHC21, RAB20, ARHGEF7,
ZNF813, NFIB, OLFM1, TM9SF3, RPL12P22, TTC12, GFPT1, IFNAR1, CAMKV, ZNF226, RBMY1HP, DIP2B, SMAD9, ANKRD34C, RP11-55C6.1, SEC22C, SLC35F5, PCMTD1, NPY6RP, SLC17A4, STARD3NL, SCARB2, TRAPPC11, ZNF772, FBXL4,
C9orf152, STYK1, AC074141.1, SLC7A2, ZNF606, OPRPN, ACOX1, ACVR2B, TMEM178B, PAX5, RAB27B, GRK3, PPP1CB, AC074141.3, LIMS1, STATH, GDAP1, FGD4, OR7E26P, ZNF880, MAP2K6, ZSCAN23, AGR2, PIAS1, OR4R3P,
NCOA2, ERG, CNTN3, ZNF610, TOM1L1, SMAD4, RP1-121G13.3, ANKRD10, ZNF528, DPY19L3, ZNF677, ATP7B, PCNX4, ELSPBP1, TMEM185AP1, MBTD1, IL20RA, OR7E47P, ZBTB26, APH1B, SNX25, GUCY1A1, SCG3, SLC39A6, ZNF549,
CRYBG1, ZNF792, MAP7, ZBTB44, BRD8, RP11-308N19.5, ZNF780B, GPR160, PDE9A, BRWD1, PAXBP1, VN1R1, ZNF765, ZNF543, AFTPH, AMD1, RTN1, ZNF227, ZNF181, PPP4R3B, CATSPERT, FBXO25, LGI1, KIAA0408, ZNF254,
POLI, PPP1R9A, CCSER1, MTND2P11, MEGF11, ATL3, ATP8A2, LIG3, TMEM181, TOP2B, AC016739.2, ZNF799, AFF1, COG3, BTF3P12, RP11-508N12.3, CLCN3, DOP1B, HOXA13, RFPL3, PDE3B, KCNH8, UNC13A, CHD6, RPL18AP3,
ARHGAP6, LTN1, MGA, TAOK1, PEX11A, ARL5A, ZNF616, RP11-255H23.2, ZNF701, UTY, UBE2J1, RP11-775A1.2, ZNF253, CPLX2, ZNF542P, PRDM10, DCDC2, PRELID1P2, ARFGEF3, ZNF112, BRAF, DOP1A, ZNF443, USO1, HEMK2,
SEMA3E, ZNF808, ITPR1, TPD52, PTPN3, MTND1P30, RLIM, SENP6, ZNF776, DNAH14, POLR2M, ZNF322, UBR3, ZNF189, ELP1, G3BP2, SCAMP5, MTCL3, EXOC6, ARHGAP12, CAPRIN2, YTHDC1, TMEM33, PGM3, HEATR5B,
PHF14, ZNF451, TMEM87B, SYCP2, CTD-2005D20.1, SNAPC3, ELOVL4, EPB41L4B, SLC26A2, TTC3, HAO1, PLA1A, RP11-777B9.1, MKLN1, ZNF736P2Y, GCC2, LIFR, HELZ, PPM1H, MTCO2P18, NHLRC2, AC007325.3, AC023491.1, SUMO2P1, PHF21B,
TUT7, APELA, GABPA, VCPIP1, ETNK1, FAM13B, CCDC186, KIAA0319, PIGP, ZNF702P, EFR3A, CEP350, PUS7L, FBXL3, TXLNGY, LIN7C, ADAMTS3, KIAA1143, CENPC, KIF5C, PHF20L1, NFXL1, VPS54, RP3-403A15.5, ZNF737
